CXXC4 (CXXC finger protein 4)
Homo sapiens, ChEA3 tissue library, heart

Content: genes co-expressed with the factor in samples of this tissue

Co-expressed genes (300):
FJX1, DLEC1, PTDSS1, AC009237.8, DTD1, ZNF665, ABAT, CAMK1D, SHOX, PHTF1, LRRK2, CFAP251, PHF11, ACSL5, CHCHD7, KATNIP, TMEM41A, SRA1, RP11-722G7.1, CYB5R4, SBNO1, PAK2, IRF3, KIAA1671, HERC2P3,
PLEKHA6, GRK2, NHSL1, NAP1L4, CMTM6, EHMT1, NOTCH4, MELK, THBS3, BCL2L1, B2M, TINCR, HBD, SYNPO2, FCGR2A, MYL6, ADGRE1, OOSP1, LAMTOR5P1, HNRNPA3P4, ST13P13, RP11-1109M24.7, ADGRE3, NBPF2P, PTENP1,
RP3-369A17.6, CD300A, ALOX15, RP11-231P20.2, IKZF1, GLI1, NFAM1, HPSE, RAB27A, C9orf40, PFKFB4, PRICKLE3, SIGLEC10, CCSAP, CORO1A, TIFA, CLC, SPATA18, IL16, ZNF514, RPL21, TOP3A, ZFYVE27, LYN, RSL24D1,
PIK3AP1, PTPN18, TLCD4, SAMD9L, SENP6, GLRX5, MGAM, RTN3, SPOPL, MACO1, PROCR, SUOX, CDS2, USP15, UBA7, FGD5, DTX3L, CNOT8, NHLH2, AC013269.5, GTF2A1, ABITRAMP1, AC009494.3, RP1-92C4.1, TMCC1P1,
RPL12P23, ZFYVE9P2, DUTP4, SLC25A6P1, AC002069.6, OR10Q2P, OR5D3, RP11-689E3.2, CTD-3187F8.7, RP1-249C1.1, SRRM1P2, RP11-332G1.1, MCRIP2P2, RP11-402G3.6, RP11-399L7.3, GAPDHP50, RP11-844P9.4, RP11-382N13.4, RP11-338I24.1, RP4-551E13.2, RP11-417D4.1, ARL2BPP8, TRBV7-4, CTD-2151A2.2, OR9I3P,
RP11-192I24.1, RP3-344J20.3, CTD-2272G21.1, RP11-306K13.1, AC062016.3, RP11-593P24.4, RP11-397K18.1, OR8A3P, PTGES3P5, UBE2Q2P4Y, UBE2Q2P5Y, FAM166AP2, OR5AR1, OR5M10, RP11-313I2.13, RP11-529O20.2, CTD-2160D9.1, KB-288A10.19, RP11-432L12.1, IGKV2D-36, RP11-492L8.1, RP3-388N15.2, RP11-292K15.2, RP11-665E10.3, MEAF6P1,
RP11-573C10.1, TRMT112P5, UBE2V1P9, AC000362.1, RP11-693I21.1, RP11-468N14.10, AC137527.2, USP12PY, RP11-688D15.2, RP11-478H13.4, RP1-267D11.1, RP11-665C14.1, AP000648.6, RP5-849L7.1, RP11-419C19.3, AP000445.2, SPPL2C, OSBPL9P5, RP11-390F10.3, RP11-75A5.1, RP1-253B10.2, HAUS1P2, HM190170.1, RPL31P53, AC012075.1,
BNIP3P2, CH17-223I5.1, GS1-388B5.5, LL22NC03-22A12.12, OR4D7P, RP11-101K23.1, RP11-175M2.1, RP11-186O14.7, RP11-485B17.5, SMR3A, RP11-552J9.11, TRBV7-5, OR10D5P, RP11-723C11.2, OR10D3, CCDC34P1, RP11-692C24.3, RP1-81D8.4, CTB-113I20.1, MTND1P30, NUTF2P8, XXBAC-BPG16N22.5, RP11-419M24.2, RP11-530I17.2, RP4-813F11.3,
SNRPGP16, TAAR4P, AC012306.2, RP11-659P15.2, CYP3A137P, OR5BP1P, FRG2FP, RP11-108F14.1, RP11-388E23.4, RP11-617O8.1, RP5-1014O16.1, RP5-937E21.1, RP11-782E2.2, RP11-136H13.2, OR4A2P, LARP7P1, NENFP3, RP11-429G17.2, RP11-657G5.2, AC010731.6, AC068287.1, AC078899.4, HSPD1P21, OR5B3, RP11-191H23.1,
AC005034.2, RP11-11L12.2, RP1-93L7.4, CTD-2335O3.2, RP6-43L17.2, AC073143.1, AC010525.5, ADAD1P2, CTD-2144E22.11, IFNWP15, OR6C3, RP11-8L8.1, RP4-663N10.3, CTB-10G5.1, RP11-286H14.2, RP11-683L23.6, ZNF646P1, RP3-468B3.4, GTF3AP6, OR2H4P, RP11-511I11.2, LL22NC03-30E12.13, RP3-492P14.2, CYCTP, ZKSCAN7P1,
GRPEL2P3, KRTAP19-3, LLPHP1, RP11-500M10.1, RP11-170L3.2, MTND1P18, RP11-1H8.6, RP11-317O24.3, SDAD1P3, AC093787.1, TRBV6-9, RP11-513D4.3, RP11-776A13.2, MTND5P41, RP11-109F19.1, AC136896.2, IGLVIV-59, OR51A5P, OR52J2P, OR5BQ1P, MED15P1, AC091069.1, YWHAEP3, RPL17P35, OR8K4P,
RBMY2QP, RP11-174C7.3, OR7E8P, RP11-90P16.1, RPEP2, CYCSP12, RP11-46D6.5, RP11-1396O13.22, OR1S2, TUBBP11, GS1-115M3.4, RP11-137D19.1, RP11-846F4.11, DEFB107B, USP17L19, MYCLP1, RP1-138A5.2, COX6CP7, CTD-2200P10.3, BPY2DP, OR2V2, RP11-303G3.10, TRBV1, CTD-2324A24.2, MED28P2
